resistance to chemicals: decreased (2-fluoro-DL-phenylalanine)
Saccharomyces cerevisiae S288C, Saccharomyces Genome Database phenotype annotations

Parent terms: is a resistance to chemicals: decreased

Genes whose perturbation gives this phenotype (5):
- MSN2 (stress-responsive transcriptional activator MSN2): overexpression, classical genetics, hypersensitive to OFP, a toxic analogue of phenylalanine PMID:31640922
- RSP5 (NEDD4 family E3 ubiquitin-protein ligase): conditional, classical genetics, permissive temperature (30°C), increased sensitivity to toxic amino acid analogue, o-fluoro-DL-phenylalanine PMID:14500784
- OTU1 (ubiquitin-specific protease OTU1): null, classical genetics, sensitive to OFP, a toxic analogue of phenylalanine PMID:31640922
- UBP6 (ubiquitin-specific protease UBP6): null, classical genetics, hypersensitive to OFP, a toxic analogue of phenylalanine PMID:31640922
- UBP3 (mRNA-binding ubiquitin-specific protease UBP3): null, classical genetics, hypersensitive to OFP, a toxic analogue of phenylalanine PMID:31640922
